Organism: Homo sapiens
Source: Enrichr library GO Biological Process 2026
Set type: genes annotated to a Gene Ontology biological process
Resource: http://www.geneontology.org/

Genes (38):
- ROGDI (rogdi atypical leucine zipper)
- RAB39A (RAB39A, member RAS oncogene family)
- WDR7 (WD repeat domain 7)
- CLCN3 (Cl-/H+ antiporter 3)
- ATP6AP2 (ATPase H+ transporting accessory protein 2)
- ATP6V0C (ATPase H+ transporting V0 subunit c)
- ATP6V0A2 (ATPase H+ transporting V0 subunit a2)
- SLC9A8 (solute carrier family 9 member A8)
- RAB38 (RAB38, member RAS oncogene family)
- ATP6V0D1 (ATPase H+ transporting V0 subunit d1)
- GPHRB (golgi pH regulator B)
- SLC9A7 (solute carrier family 9 member A7)
- ATP6V0E2 (ATPase H+ transporting V0 subunit e2)
- SLC4A7 (solute carrier family 4 member 7)
- ATP6V1H (ATPase H+ transporting V1 subunit H)
- ATP6V0A4 (ATPase H+ transporting V0 subunit a4)
- DMXL2 (Dmx like 2)
- GPHRA (golgi pH regulator A)
- TPCN2 (two pore segment channel 2)
- ATP6V0E1 (ATPase H+ transporting V0 subunit e1)
- SLC11A1 (solute carrier family 11 member 1)
- TMEM87A (transmembrane protein 87A)
- TMEM9 (transmembrane protein 9)
- ATP6V1A (ATPase H+ transporting V1 subunit A)
- SLAMF8 (SLAM family member 8)
- ATP6V1B1 (ATPase H+ transporting V1 subunit B1)
- ATP6V1B2 (ATPase H+ transporting V1 subunit B2)
- RNASEK (ribonuclease K)
- TCIRG1 (T cell immune regulator 1, ATPase H+ transporting V0 subunit a3)
- RAB7A (RAB7A, member RAS oncogene family)
- ATP6V1D (ATPase H+ transporting V1 subunit D)
- RAB20 (RAB20, member RAS oncogene family)
- ATP6AP1 (ATPase H+ transporting accessory protein 1)
- ATP6V1F (ATPase H+ transporting V1 subunit F)
- ATP6V0D2 (ATPase H+ transporting V0 subunit d2)
- DMXL1 (Dmx like 1)
- ATP6V0A1 (ATPase H+ transporting V0 subunit a1)
- ATP6V0B (ATPase H+ transporting V0 subunit b)

Gene set: Intracellular pH Reduction (GO:0051452)
